Organism: Mus musculus
Source: MSigDB 2026.2.Mm, GO biological process

Members (375):
Abat, Abcc9, Abcg2, Acaa2, Acot2, Acvr2a, Ada, Adam17, Adam8, Ado, Adora1, Adrb2, Adsl, Ager, Agtrap, Ajuba, Ak4, Akt1, Alad, Alas1, Alas2, Aldh3a1, Alkbh5, Ang, Ang2,
Ang4, Ang5, Ang6, Angpt2, Angpt4, Angptl4, Apaf1, Aqp1, Aqp3, Arnt, Arnt2, Ascl2, Atf2, Atf4, Atm, Atp1b1, B3gat1, Bad, Bbc3, Bcl2, Becn1, Birc2, Bmp2, Bnip1, Bnip3,
Bnip3l, Camk2d, Camk2g, Capn2, Car3, Car9, Casp1, Casp3, Casp9, Casr, Cat, Cav1, Cav3, Cbfa2t3, Cbl, Cbs, Ccl2, Ccna2, Ccnb1, Ccnd1, Cd24a, Cd38, Cflar, Chchd2, Chrna4,
Chrna7, Chrnb2, Ciao3, Cited2, Clca1, Cldn3, Col6a1, Commd1, Comt, Cpeb1, Cpeb2, Cpeb4, Cpt1a, Cr1l, Creb1, Crhr1, Cryaa, Cryab, Cst3, Cyba, Cybb, Cyp1a1, Cysltr1, Daxx, Ddah1,
Ddit4, Ddr2, Dio3, Dnm1l, Dnmt3a, Dpp4, Dram1, Drd1, Drd2, E2f1, Ece1, Edn1, Ednra, Eef2k, Egln1, Egln2, Egln3, Egr1, Eif4ebp1, Endog, Eng, Eno1, Ep300, Epas1, Epha4,
Epo, Ercc2, Ero1a, F7, Fabp1, Fam162a, Flt1, Fmn2, Fndc1, Fos, Fosl2, Fundc1, Fzd4, Gata6, Gnb1, Gngt1, Grin2b, Grm5, Hif1a, Hif3a, Higd1a, Higd1c, Hilpda, Hk2, Hmox1,
Hmox2, Hp1bp3, Hsd11b2, Hsp90aa1, Hsp90b1, Hspd1, Hyou1, Il18, Il3, Inhba, Ireb2, Itga2, Itpr1, Itpr2, Jun, Jund, Kcna5, Kcnd2, Kcnj11, Kcnj8, Kcnk2, Kcnk3, Kcnma1, Kdm6a, Kdr,
Lcn2, Lct, Lep, Lif, Limd1, Lmna, Lonp1, Loxl2, Lta, Map2k1, Map3k7, Mapk8, Mb, Mdm2, Mdm4, Mecp2, Mgarp, Mir106a, Mir142, Mir146, Mir150, Mir15b, Mir17, Mir199a-1, Mir199a-2,
Mir199b, Mir204, Mir207, Mir20b, Mir214, Mir21a, Mir221, Mir222, Mir223, Mir31, Mir327, Mir379, Mir491, Mir499, Mir668, Mlst8, Mmp14, Mmp2, Mstn, mt-Co1, mt-Co2, mt-Cytb, mt-Nd1, mt-Nd4, Mt3,
Mthfr, Mtor, Myb, Myc, Myocd, Ndnf, Ndp, Ndrg1, Ndufa4l2, Nf1, Nfatc3, Nfe2l2, Ngb, Nkx3-1, Nol3, Nono, Nop53, Nos1, Nos2, Notch1, Npepps, Nppa, Nppc, Nr4a2, Ogt,
Oprd1, Oxtr, P2rx2, P2rx3, P4hb, Pak1, Parp2, Pck1, Pdcd10, Pdk1, Pdk3, Pdlim1, Penk, Pgf, Pgk1, Pick1, Pik3cb, Pin1, Pin1rt1, Pink1, Plat, Plau, Pld2, Plekhn1, Plod1,
Pml, Postn, Ppara, Ppard, Pparg, Prkaa1, Prkcb, Prkce, Prl4a1, Prl8a2, Prmt2, Pten, Ptgis, Ptgs2, Ptpn1, Pygm, Rad21, Raf1, Reg1, Rest, Rgcc, Rock2, Rora, Rptor, Rtn4,
Rwdd3, Ryr1, Ryr2, S100b, Scap, Scn2a, Sdhd, Sfrp1, Sirt1, Sirt2, Sirt4, Slc1a1, Slc1a2, Slc29a1, Slc2a1, Slc2a4, Slc2a8, Slc6a4, Slc8a1, Slc8a3, Slc9a1, Smad3, Smad4, Sod2, Sod3,
Sox2, Sox4, Srf, Stat3, Stc1, Stc2, Stub1, Suv39h1, Suv39h2, Tacc3, Tbl2, Tek, Tert, Tfam, Tfrc, Tgfb1, Tgfb2, Tgfb3, Th, Tigar, Tm9sf4, Tmbim6, Trem2, Trh, Trp53,
Trpc2, Trpv4, Tsc1, Tsc2, Twist1, Ubqln1, Ucn3, Ucp2, Ucp3, Usf1, Usp19, Uts2, Vasn, Vegfa, Vegfb, Vegfc, Vegfd, Vhl, Vldlr, Wdr83, Wtip, Zeb2, Zfas1, Zfp354a, Zfp36l1

Set: GOBP_RESPONSE_TO_DECREASED_OXYGEN_LEVELS
response to decreased oxygen levels
Exact source: GO:0036293
